Organism: Mus musculus
Source: RegNetwork

Targets (287):
2700049A03Rik, 5830417I10Rik, Abtb3, Acvr2a, Adamts14, Adamtsl3, Adgrb2, Adss, Aff2, AI593442, Alk, Alpk3, Alx1, Ank1, Ankrd52, Apoa4, Aptx, Aqp1, Arcn1, Arfgef2, Arhgef38, Ass1, Atat1, Atxn7l1, Baz2a,
Bbx, BC056474, BC106179, Bcl11b, Bin1, Blvrb, Bnip3l, Brd7, Brsk2, Ca7, Cacna1e, Cacna2d1, Camk1d, Camk4, Ccdc93, Ccl19, Ccng2, Celf1, Cfp, Chka, Ckap5, Cltc, Cmpk1, Cnih1, Cnot12,
Cnot2, Copb1, Copz2, Coq2, Csmd3, Ctdnep1, Ctdsp2, Cyp46a1, Cyrib, Dapk1, Dbi, Dbn1, Dchs1, Ddr2, Dixdc1, Dmrtc2, Dnajc13, Dnm3, Dnmt1, Dnmt3a, Dpf2, Dpp3, Dpy30, Dram1, Dync1i2,
Dynlt2b, Elavl1, Epc2, Epha7, Erc1, Ereg, Ets1, F830045P16Rik, Fam168a, Fastk, Fbxl17, Fgf5, Fign, Fnbp1l, Foxo3, Foxp1, Fscn1, Fyb1, Gabarap, Gabra3, Gap43, Gga2, Gjb6, Gmnc, Gorasp2,
Gramd2b, Gria3, Gstm5, H2az1, Hibadh, Hmgb1, Hsd3b4, Hycc1, Igdcc4, Ing3, Inhbb, Inpp5j, Ints6l, Irak1, Irf2bpl, Itfg1, Jak1, Kctd8, Kmt2a, Krcc1, Krtap26-1, Lats1, Lbp, Lcn10, Lcor,
Lcorl, Lhx6, Lilra6, Lingo2, Lmnb1, Lmod2, Lratd1, Lrrc4, Lrrc4c, Lrrc58, Mapk10, Mbtd1, Mea1, Med13l, Med21, Megf11, Mex3a, Micos13, Mier3, Mll2, Mmrn1, Mpz, Mrpl11, Ms4a2, Mtmr4,
Muc1, Myh1, Myo5b, Myod1, Nat8l, Nbea, Nckap5l, Ncr1, Ndrg3, Nf2, Nfia, Nfib, Nfil3, Noazfp, Nppa, Nrf1, Nsd1, Nt5c3, Nup58, Otud4, P2ry10b, Pafah1b1, Pcbp4, Pcdha10, Pcdha11,
Pcdha12, Pcdha9, Pcdhac1, Pcdhac2, Pde3a, Pde5a, Pdia3, Phlpp1, Pigb, Pkm, Pld3, Popdc1, Ppbp, Ppm1d, Ppp6r3, Prdx4, Prl8a1, Prmt8, Prpf38b, Psme1, Psph, Ptp4a1, Pxdn, Rab11fip4, Rab9,
Rab9b, Rabep1, Rbbp5, Rc3h1, Rc3h2, Rfx3, Rgl2, Rnase6, Rnf125, Rnf145, Rpl41, Rpp25l, Rprm, Rwdd3, Samsn1, Sart3, Satb2, Scrg1, Sec24c, Sh2d1a, Shisa6, Slc1a2, Slc1a4, Slc20a1, Slc35f3,
Slitrk5, Smap2, Smg7, Snx14, Socs3, Sparcl1, Spg21, Spink1, Spp1, Spp2, Sprr2i, Sptbn1, Srgap2, Srpk2, Stk3, Stk35, Sulf1, Syne1, Synj2, Syt3, Szrd1, Tafa3, Tbx22, Tcf20, Tfap2b,
Thbs1, Tial1, Tigar, Tlcd1, Tmem131, Tmem150a, Tmem219, Tmem39b, Tnni1, Tnrc6b, Tor1aip2, Tpp2, Tra2b, Traf3, Trim2, Trio, Uba6, Ubc, Ube2v1, Ugp2, Usp19, Uts2b, Vkorc1, Vldlr, Washc4,
Wdr45, Xpr1, Zbtb47, Zc3h13, Zfhx4, Zfp292, Zfp706, Zfp91, Zic3, Zmat3, Zscan12, Zscan22

Regulator: mmu-miR-759 (microRNA 759)
